# upper rhombic lip

Organism: Danio rerio
Source: ZFIN single-gene phenotypes, by affected structure or process
Aspect: zebrafish anatomy

Anterior-most region of dorsal hindbrain within rhombomere 1, adjacent the midbrain-hindbrain boundary.

Genes whose perturbation gives this phenotype (1):
- npas4l (neuronal PAS domain protein 4 like): (axon decreased amount) npas4l<s5/s5>; la116Tg ZDB-PUB-110713-80

Identifier: ZFA:0001442
Parent terms: is a anatomical entity; is a multi-tissue structure; part of rhombomere 1; part of rhombic lip
